# PD230478

Organism: Homo sapiens
Source: Probes & Drugs

Targets (5):
- RORC (RAR related orphan receptor C): biochemical pActivity 5.15
- MAPK1 (mitogen-activated protein kinase 1): biochemical pActivity 4.4
- PTPN11 (protein tyrosine phosphatase non-receptor type 11): biochemical pActivity 4.7
- AMPC: biochemical pActivity 4.35
- LMNA (lamin A/C): biochemical pActivity 5.15
